Organism: Homo sapiens
Source: HumanCyc, ConsensusPathDB

Genes (1):
- LSS (lanosterol synthase)

Pathway: lanosterol biosynthesis
